# arginyl-tRNA aminoacylation

Organism: Rattus norvegicus
Source: Gene Ontology annotations
Aspect: biological process
Evidence codes: IDA direct assay; IEA electronic annotation; ISO sequence orthology

The process of coupling arginine to arginyl-tRNA, catalyzed by arginyl-tRNA synthetase. The arginyl-tRNA synthetase is a class-I synthetase. The activated amino acid is transferred to the 2'-OH group of an alanine accetping tRNA. The 2'-O-aminoacyl-tRNA will ultimately migrate to the 3' position via transesterification.

Genes annotated directly (3):
- Dalrd3 (DALR anticodon binding domain containing 3): involved in, IEA
- Rars1 (arginyl-tRNA synthetase 1): involved in, IDA PMID:7082655; IEA; ISO
- Rars2 (arginyl-tRNA synthetase 2, mitochondrial): involved in, IEA

Identifier: GO:0006420
Parent terms: is a tRNA aminoacylation for protein translation
